Organism: Homo sapiens
Source: Harmonizome dataset CCLE Cell Line Proteomics
Set type: cell line
Association: gene-cell line associations by differential expression of genes across cell lines
Measurement: protein expression by mass spectrometry

Genes (328):
CLASRP, ZBTB38, JAG2, ZNF646, VPS11, TCF12, PSMC3IP, HDAC8, SPART, GPRC5A, EWSR1, HCK, TIMP3, THBS1, CYB5R4, EHBP1L1, FAM193B, TMEM62, SRP19, HLA-A, CYP4F12, NMT1, WWC2, PRPSAP1, COL11A1,
CD63, GINS1, L1CAM, ZFP36L2, HBS1L, HS1BP3, POC5, ENGASE, CHAC2, FYRD1, COA7, HMG20A, BUD31, PCDH7, KIAA1549, SCFD1, ABCF1, ARHGEF1, HNF1A, H1-2, SLC20A1, RABGEF1, CARD10, GNG2, SP100,
JTB, PBX2P1, MSLN, ZSWIM8, PMEL, CYBC1, GLS, PAX6, BARD1, USP36, RBM14, CENPI, DKK3, SPTAN1, ZMAT3, APOB, SIDT2, PFKL, NRGN, MYO1C, SUCLG2, CLIC5, RALGAPA2, DTNBP1, EIF5A,
FMNL2, MED22, CHD3, PFKFB3, FTO, FYTTD1, PLPBP, LIMK2, CDK2, SLC30A6, PDIA5, OSTM1, TANC1, USP10, PTPRB, TMEM98, BRAP, ACTB, LEF1, ATP9B, H2BC1, SAP30L, DSG3, RAB38, HACL1,
RNF6, KIF13A, SRP9, SZT2, UGGT2, SRCAP, IFT57, TPM1, GLUD2, EEA1, LIMD1, EML2, TMEM120A, SLC5A6, TSPAN14, SLC4A7, LTN1, CAD, ATP2A3, KLF5, NCK2, TGIF1, PCIF1, ARFGAP3, VAMP8,
MED14, EIF3J, DNAH3, PPP2R2A, SEC61B, MAP4K5, DAB2, ZBTB3, CYP2U1, ZNF597, MTA2, ATP11B, CNOT6L, EXOSC2, MIF4GD, EMP3, ZEB1, FASTKD3, PYGL, TTC28, AKAP13, ERAP2, EBF4, SP4, EIF5B,
ZNF410, INSL6, KDM4A, DNAL4, ZMAT2, TTI1, ZNF512, SURF4, GXYLT1, KRT17, SP6, CELSR2, DIS3L, CHMP4A, HTATIP2, FERMT2, ANXA8, IQGAP1, TMEM97, SEPTIN11, ZNF639, FAT2, LRP12, TRIM2, CRAT,
NOL4, VRK1, XRN2, SNRPB2, SUV39H2, TRMT1L, KRT9, SPINT1, CGGBP1, NUSAP1, RBM12, DICER1, LGALS9, BAIAP2, MTIF3, HNRNPD, CIAO2A, ATG5, CWC25, MAP3K2, PTPN12, CCAR1, VAC14, PTPN7, CDH11,
RAPGEF2, GFPT2, BAZ2B, MIS12, COTL1, HIF1AN, PTBP1, SMPD4, APOBEC3F, FCHSD1, RPL3, PPID, PGM3, SHB, FBXO3, PTPN13, CPNE2, PPFIBP1, PSMD8, RIGI, SNRNP70, SMARCA2, TOR1AIP2, SNX6, NSMCE3,
ALDH5A1, HNRNPH2, PDE5A, P3H3, CIRBP, GRPEL2, ZNHIT1, CELSR1, DDX46, EPS8, SAAL1, TAGLN2, ACSF2, CABLES1, AMZ2, ERGIC3, PLEKHA5, RPS6KA4, NOL8, OTX2, PPP4C, ATAD3B, CBR1, CTNNA2, PCYOX1,
B3GNT2, SEMA7A, IDH3A, MAN2A1, KMT2B, ARL6IP6, GTPBP4, IFI27L2, ZNF106, CA2, RBMXL1, CRCP, KIF4B, B3GAT3, SSX2IP, VAT1L, MOXD1, ISY1, ADAT2, TENM3, HMGB3, KRT4, ATAD1, TCIRG1, NEMP1,
MTFR1L, ABCF3, PTER, TXNDC5, GPN2, LAGE3, WBP11, RPL36, HYI, KIDINS220, LNX2, TUBB2B, CLCN7, OCRL, EZR, MCU, PRIM2, CSN2, BAX, GATB, PIEZO2, PRXL2A, RPS24, EFEMP1, CAPG,
ATP13A2, PRKCA, RCN2, SPAG5, CENPV, SH3PXD2A, EIF4B, ILF3, MYO10, TICAM2, ZNF654, EIF3L, RHOT2, RPS23, VPS45, PPT2, PNO1, STAMBPL1, OSBPL10, STK24, SCN11A, TSPAN8, CPSF3, MTMR10, MLEC,
LEMD3, MRPL4, AIFM2

Gene list: LNCAPCLONEFGC_PROSTATE
Prostate Adenocarcinoma cell line (Cancer Cell Line Encyclopedia)
Link: https://depmap.org/portal/cell_line/LNCAPCLONEFGC_PROSTATE
